Elevated circulating creatine kinase activity (part 2 of 2)
Homo sapiens, Human Phenotype Ontology gene annotations

The activity of creatine kinase in the blood circulation is above the upper limit of normal.

Identifier: HP:0003236
Synonyms: Elevated blood creatine phosphokinase; Elevated circulating creatine phosphokinase; Elevated creatine kinase; Elevated creatine kinase concentration; Elevated creatine kinase level; Elevated creatine kinase level in blood
Parent terms: is a Abnormal circulating creatine kinase activity
Child terms with annotated genes: Mildly elevated creatine kinase (70); Elevated creatine kinase after exercise (14); Highly elevated creatine kinase (14); Extremely elevated creatine kinase (3)

Genes with this phenotype in their diseases, continued:
- MPZ: Charcot-Marie-Tooth disease type 1B (ORPHA:101082, frequent)
- MSTO1 (misato mitochondrial distribution and morphology regulator 1): mitochondrial myopathy-cerebellar ataxia-pigmentary retinopathy syndrome (OMIM:617675)
- MT-TL1: Hypertrophic cardiomyopathy with kidney anomalies due to mitochondrial DNA mutation (ORPHA:324525, frequent)
- MTMR14: autosomal dominant centronuclear myopathy (OMIM:160150, 2/4)
- MVK: mevalonic aciduria (OMIM:610377, 4/4)
- MYH7 (myosin heavy chain 7): MYH7-related skeletal myopathy (OMIM:160500, 1/1); myopathy, myosin storage, autosomal recessive (OMIM:255160, 2/2)
- MYL2: myopathy, myofibrillar, 12, infantile-onset, with cardiomyopathy (OMIM:619424, 10/13)
- MYMK: Carey-Fineman-Ziter syndrome 1 (OMIM:254940, 4/6)
- MYOT: myofibrillar myopathy 3 (OMIM:609200, 1/1); Distal myotilinopathy (ORPHA:98911, frequent)
- NARS2: combined oxidative phosphorylation defect type 24 (OMIM:616239, 1/2)
- NAXD: NAD(P)HX dehydratase deficiency (ORPHA:555402, frequent)
- NCF1: Williams syndrome (ORPHA:904, frequent)
- NEB: Typical nemaline myopathy (ORPHA:171436, occasional)
- NEFH: Charcot-Marie-Tooth disease axonal type 2CC (OMIM:616924, 3/4)
- NEFL (neurofilament light chain): Charcot-Marie-Tooth disease dominant intermediate G (OMIM:617882)
- NFS1: combined oxidative phosphorylation deficiency 52 (OMIM:619386, 3/3)
- NOTCH2NLC: oculopharyngodistal myopathy 3 (OMIM:619473, 5/7)
- NSUN2: intellectual developmental disorder, autosomal recessive 5 (OMIM:611091, 1/2)
- OBSCN: rhabdomyolysis, susceptibility to, 1 (OMIM:620235, 6/6)
- OCRL: Dent disease type 2 (OMIM:300555, 2/5); oculocerebrorenal syndrome (OMIM:309000)
- ORAI1 (ORAI calcium release-activated calcium modulator 1): myopathy, tubular aggregate, 2 (OMIM:615883, 5/6)
- OTUD5: multiple congenital anomalies-neurodevelopmental syndrome, X-linked (OMIM:301056, 2/10)
- PABPN1: Oculopharyngeal muscular dystrophy (ORPHA:270, occasional)
- PACSIN3: congenital myopathy 27 (OMIM:621343, 3/3)
- PANK2: pantothenate kinase-associated neurodegeneration (OMIM:234200, 1/1)
- PDK3 (pyruvate dehydrogenase kinase 3): X-linked Charcot-Marie-Tooth disease type 6 (ORPHA:352675, frequent)
- PET100: mitochondrial complex IV deficiency, nuclear type 12 (OMIM:619055, 1/1)
- PFKM: glycogen storage disease VII (OMIM:232800, 3/3)
- PGAM2: glycogen storage disease due to phosphoglycerate mutase deficiency (OMIM:261670); Glycogen storage disease due to phosphoglycerate mutase deficiency (ORPHA:97234, frequent)
- PGM1: PGM1-congenital disorder of glycosylation (OMIM:614921, 19/32)
- PHKA1: Glycogen storage disease due to muscle phosphorylase kinase deficiency (ORPHA:715, frequent); glycogen storage disease IXd (OMIM:300559, 2/2)
- PHKA2 (phosphorylase kinase regulatory subunit alpha 2): Glycogen storage disease due to liver phosphorylase kinase deficiency (ORPHA:264580, occasional)
- PHKB: Glycogen storage disease due to liver and muscle phosphorylase kinase deficiency (ORPHA:79240, occasional)
- PHKG1: Glycogen storage disease due to muscle phosphorylase kinase deficiency (ORPHA:715, frequent)
- PHKG2: Glycogen storage disease due to liver phosphorylase kinase deficiency (ORPHA:264580, occasional)
- PIEZO2: arthrogryposis, distal, with impaired proprioception and touch (OMIM:617146, 1/5)
- PIGY: hyperphosphatasia with impaired intellectual development syndrome 6 (OMIM:616809, 2/2)
- PIK3R5 (phosphoinositide-3-kinase regulatory subunit 5): Spinocerebellar ataxia with axonal neuropathy type 2 (ORPHA:64753, occasional)
- PITRM1: spinocerebellar ataxia, autosomal recessive 30 (OMIM:619405, 1/4)
- PLA2G6: autosomal recessive Parkinson disease 14 (OMIM:612953, 1/2)
- PLEC: Plectin-related limb-girdle muscular dystrophy R17 (ORPHA:254361, frequent); autosomal recessive limb-girdle muscular dystrophy type 2Q (OMIM:613723); Epidermolysis bullosa simplex with pyloric atresia (ORPHA:158684, frequent)
- PLIN4: vacuolar Neuromyopathy (OMIM:601846)
- PLXNA1: Dworschak-Punetha neurodevelopmental syndrome (OMIM:619955, 1/7)
- PNPLA2 (patatin like domain 2, triacylglycerol lipase): neutral lipid storage myopathy (OMIM:610717); Primary triglyceride deposit cardiomyovasculopathy (ORPHA:565612, frequent)
- POGLUT1: autosomal recessive limb-girdle muscular dystrophy type 2R1 (OMIM:617232, 1/4)
- POLG: Autosomal dominant progressive external ophthalmoplegia (ORPHA:254892, occasional); Autosomal recessive progressive external ophthalmoplegia (ORPHA:254886, very rare)
- POLG2: Autosomal dominant progressive external ophthalmoplegia (ORPHA:254892, occasional); progressive external ophthalmoplegia with mitochondrial DNA deletions, autosomal dominant 4 (OMIM:610131, 1/1)
- POLRMT (RNA polymerase mitochondrial): combined oxidative phosphorylation deficiency 55 (OMIM:619743, 1/8)
- POMGNT1: Muscle-eye-brain disease (ORPHA:588, very frequent); Congenital muscular dystrophy with cerebellar involvement (ORPHA:370959, very frequent); muscular dystrophy-dystroglycanopathy (congenital with brain and eye anomalies), type A3 (OMIM:253280, 2/2); 2 more
- POMGNT2: muscular dystrophy-dystroglycanopathy type C8 (OMIM:618135, 3/3)
- POMK: muscular dystrophy-dystroglycanopathy (congenital with brain and eye anomalies), type a, 12 (OMIM:615249); Congenital muscular dystrophy with cerebellar involvement (ORPHA:370959, very frequent); muscular dystrophy-dystroglycanopathy type C12 (OMIM:616094, 3/3)
- POMT1: Muscle-eye-brain disease (ORPHA:588, very frequent); muscular dystrophy-dystroglycanopathy (congenital with brain and eye anomalies), type A1 (OMIM:236670, 2/2); Congenital muscular dystrophy with intellectual disability (ORPHA:370968, very frequent); 4 more
- POMT2: Muscle-eye-brain disease (ORPHA:588, very frequent); muscular dystrophy-dystroglycanopathy (congenital with brain and eye anomalies), type A1 (OMIM:236670, 2/2); Congenital muscular dystrophy with intellectual disability (ORPHA:370968, very frequent); 5 more
- POPDC1: autosomal recessive limb-girdle muscular dystrophy type 2X (OMIM:616812, 2/3)
- PRUNE1: PRUNE1-related neurological syndrome (ORPHA:544469, occasional)
- PSMB9: proteasome-associated autoinflammatory syndrome 6 (OMIM:620796, 3/3)
- PYGM: Glycogen storage disease due to muscle glycogen phosphorylase deficiency (ORPHA:368, very frequent); glycogen storage disease V (OMIM:232600, 172/174)
- PYROXD1: myofibrillar myopathy 8 (OMIM:617258, 4/9)
- QRSL1: combined oxidative phosphorylation deficiency 40 (OMIM:618835, 5/9)
- RBCK1: polyglucosan body myopathy 1 with or without immunodeficiency (OMIM:615895)
- RFC2: Williams syndrome (ORPHA:904, frequent)
- RFC4: Morimoto-Ryu-Malicdan neuromuscular syndrome (OMIM:621010, 1/1)
- RILPL1 (Rab interacting lysosomal protein like 1): oculopharyngodistal myopathy 4 (OMIM:619790, 1/2)
- RNASEH1: progressive external ophthalmoplegia with mitochondrial DNA deletions, autosomal recessive 2 (OMIM:616479, 1/4)
- RRM1: progressive external ophthalmoplegia with mitochondrial dna deletions, autosomal recessive 6 (OMIM:620647, 1/5); Autosomal recessive progressive external ophthalmoplegia (ORPHA:254886, very rare)
- RRM2B: Autosomal dominant progressive external ophthalmoplegia (ORPHA:254892, occasional)
- RTN2: neuronopathy, distal hereditary motor, autosomal recessive 11, with spasticity (OMIM:620854, 2/2)
- RYR1: Central core disease (ORPHA:597, very rare); King Denborough syndrome (OMIM:619542, 3/5); Congenital myopathy with myasthenic-like onset (ORPHA:424107); 2 more
- SCN4A: Hyperkalemic periodic paralysis (ORPHA:682, very frequent); potassium-aggravated myotonia (OMIM:608390, occasional)
- SETX (senataxin): Spinocerebellar ataxia with axonal neuropathy type 2 (ORPHA:64753, occasional); spinocerebellar ataxia, autosomal recessive, with axonal neuropathy 2 (OMIM:606002)
- SGCA: autosomal recessive limb-girdle muscular dystrophy type 2D (OMIM:608099, 5/5); Alpha-sarcoglycan-related limb-girdle muscular dystrophy R3 (ORPHA:62, frequent)
- SGCB: Beta-sarcoglycan-related limb-girdle muscular dystrophy R4 (ORPHA:119, frequent); autosomal recessive limb-girdle muscular dystrophy type 2E (OMIM:604286, 6/6)
- SGCD: autosomal recessive limb-girdle muscular dystrophy type 2F (OMIM:601287, 2/2)
- SGCG: autosomal recessive limb-girdle muscular dystrophy type 2C (OMIM:253700, 1/20); Gamma-sarcoglycan-related limb-girdle muscular dystrophy R5 (ORPHA:353, frequent)
- SIL1 (SIL1 nucleotide exchange factor): Marinesco-Sjogren syndrome (OMIM:248800, 23/28)
- SLC16A1: metabolic myopathy due to lactate transporter defect (OMIM:245340, 5/5)
- SLC22A5 (solute carrier family 22 member 5): systemic primary carnitine deficiency disease (OMIM:212140, 1/5)
- SLC25A20: carnitine-acylcarnitine translocase deficiency (OMIM:212138)
- SLC25A4: Autosomal dominant progressive external ophthalmoplegia (ORPHA:254892, occasional); mitochondrial DNA depletion syndrome 12B (cardiomyopathic type), autosomal recessive (OMIM:615418, 1/1)
- SLC25A42: metabolic crises, recurrent, with variable encephalomyopathic features and neurologic regression (OMIM:618416)
- SLC39A14: hypermanganesemia with dystonia 2 (OMIM:617013, 1/9)
- SMCHD1: Facioscapulohumeral dystrophy (ORPHA:269, very frequent)
- SQOR: sulfide quinone oxidoreductase deficiency (OMIM:619221, 3/3)
- SQSTM1: distal myopathy with rimmed vacuoles (OMIM:617158)
- STIM1: Stormorken syndrome (OMIM:185070, 6/6); myopathy, tubular aggregate, 1 (OMIM:160565, 11/11)
- STX1A: Williams syndrome (ORPHA:904, frequent)
- SUCLA2: Mitochondrial DNA depletion syndrome, encephalomyopathic form with methylmalonic aciduria (ORPHA:1933, very frequent); mitochondrial DNA depletion syndrome, encephalomyopathic form with methylmalonic aciduria (OMIM:612073)
- SUOX: isolated sulfite oxidase deficiency (OMIM:272300, 1/1)
- SVIL: myofibrillar myopathy 10 (OMIM:619040, 4/4)
- SYNE1: Emery-Dreifuss muscular dystrophy 4, autosomal dominant (OMIM:612998); Autosomal dominant Emery-Dreifuss muscular dystrophy (ORPHA:98853, very frequent)
- SYNE2: Emery-Dreifuss muscular dystrophy 5, autosomal dominant (OMIM:612999, 1/1); Autosomal dominant Emery-Dreifuss muscular dystrophy (ORPHA:98853, very frequent)
- SYNJ1 (synaptojanin 1): developmental and epileptic encephalopathy, 53 (OMIM:617389, 2/2)
- TAMM41 (TAM41 mitochondrial translocator assembly and maintenance homolog): combined oxidative phosphorylation deficiency 56 (OMIM:620139, 2/2)
- TANGO2: Recurrent metabolic encephalomyopathic crises-rhabdomyolysis-cardiac arrhythmia-intellectual disability syndrome (ORPHA:480864, very frequent); recurrent metabolic encephalomyopathic crises-rhabdomyolysis-cardiac arrhythmia-intellectual disability syndrome (OMIM:616878, 14/14)
- TBCD: Early-onset progressive diffuse brain atrophy-microcephaly-muscle weakness-optic atrophy syndrome (ORPHA:496641, occasional); early-onset progressive diffuse brain atrophy-microcephaly-muscle weakness-optic atrophy syndrome (OMIM:617193, 4/8)
- TBL2: Williams syndrome (ORPHA:904, frequent)
- TCAP: autosomal recessive limb-girdle muscular dystrophy type 2G (OMIM:601954)
- TFG: Hereditary motor and sensory neuropathy, Okinawa type (ORPHA:90117, frequent)
- TIMM22 (translocase of inner mitochondrial membrane 22): combined oxidative phosphorylation deficiency 43 (OMIM:618851, 1/1)
- TK2: Autosomal recessive progressive external ophthalmoplegia (ORPHA:254886, very rare); autosomal recessive progressive external ophthalmoplegia with mitochondrial DNA deletions 3 (OMIM:617069, 1/2); mitochondrial DNA depletion syndrome, myopathic form (OMIM:609560, 4/4)
- TMEM165: TMEM165-congenital disorder of glycosylation (OMIM:614727, 4/4)
- TMEM270: Williams syndrome (ORPHA:904, frequent)
- TMEM43: Autosomal dominant Emery-Dreifuss muscular dystrophy (ORPHA:98853, very frequent)
- TMTC3: lissencephaly 8 (OMIM:617255, 2/7)
- TNNT1: nemaline myopathy 5B, autosomal recessive, childhood-onset (OMIM:620386, 4/4)
- TOP3A: Autosomal recessive progressive external ophthalmoplegia (ORPHA:254886, very rare); progressive external ophthalmoplegia with mitochondrial DNA deletions, autosomal recessive 5 (OMIM:618098, 1/1)
- TOR1AIP1: autosomal recessive limb-girdle muscular dystrophy type 2Y (OMIM:617072, 1/2)
- TPM2: congenital myopathy 23 (OMIM:609285, 4/8); Typical nemaline myopathy (ORPHA:171436, occasional)
- TRAPPC11: autosomal recessive limb-girdle muscular dystrophy type R18 (OMIM:615356, 8/8)
- TRAPPC2L: encephalopathy, progressive, early-onset, with episodic rhabdomyolysis (OMIM:618331, 1/2)
- TRIM32: TRIM32-related limb-girdle muscular dystrophy R8 (ORPHA:1878, very frequent); autosomal recessive limb-girdle muscular dystrophy type 2H (OMIM:254110)
- TRPV4: autosomal dominant distal hereditary motor neuronopathy 8 (OMIM:600175)
- TSFM (Ts translation elongation factor, mitochondrial): fatal mitochondrial disease due to combined oxidative phosphorylation defect type 3 (OMIM:610505, 1/2)
- TTN: autosomal recessive limb-girdle muscular dystrophy type 2J (OMIM:608807, 11/11); myopathy, myofibrillar, 9, with early respiratory failure (OMIM:603689); early-onset myopathy with fatal cardiomyopathy (OMIM:611705, occasional); 1 more
- TUBA4A: spastic ataxia 11, autosomal dominant (OMIM:621226, 1/12); congenital myopathy 26 (OMIM:621225, 2/2)
- TWNK: Perrault syndrome 5 (OMIM:616138); Autosomal dominant progressive external ophthalmoplegia (ORPHA:254892, occasional)
- UBA1: infantile-onset X-linked spinal muscular atrophy (OMIM:301830, 1/1)
- UQCRFS1: mitochondrial complex III deficiency, nuclear type 10 (OMIM:618775, 1/1)
- USB1: poikiloderma with neutropenia (OMIM:604173, 5/6)
- VAC14: striatonigral degeneration, childhood-onset (OMIM:617054, 1/2)
- VAPB: Autosomal dominant adult-onset proximal spinal muscular atrophy (ORPHA:209335, occasional)
- VCP: inclusion body myopathy with Paget disease of bone and frontotemporal dementia type 1 (OMIM:167320, 1/3); Autosomal dominant Charcot-Marie-Tooth disease type 2Y (ORPHA:435387, occasional); frontotemporal dementia and/or amyotrophic lateral sclerosis 6 (OMIM:613954, 2/9); 1 more
- VMA12: TMEM199-CDG (OMIM:616829, 3/3)
- VMA21 (vacuolar ATPase assembly factor VMA21): X-linked myopathy with excessive autophagy (OMIM:310440)
- VMA22: CCDC115-CDG (OMIM:616828, occasional)
- VPS13A: VPS13A-related neurodegenerative disease (OMIM:200150, 1/2); Choreoacanthocytosis (ORPHA:2388, frequent)
- VPS37D: Williams syndrome (ORPHA:904, frequent)
- XK: XK-related neurodegenerative disease (OMIM:300842, 22/22)

Genes in whose patients this phenotype was looked for and not seen (13):
- CFL2 : nemaline myopathy 7 (OMIM:610687, 0/2)
- VRK1 (VRK serine/threonine kinase 1): neuronopathy, distal hereditary motor, autosomal recessive 10 (OMIM:620542, 0/2)
- PABPN1 : oculopharyngeal muscular dystrophy 1 (OMIM:164300, 0/1)
- TRIM63 (tripartite motif containing 63): hypertrophic cardiomyopathy 31 (OMIM:621270, 0/1)
- DST (dystonin): congenital myopathy 29 (OMIM:621510, 0/13)
- DES (desmin): dilated cardiomyopathy 1I (OMIM:604765, 0/4)
- MEGF10 : MEGF10-related myopathy (OMIM:614399, 0/7)
- VCP : Charcot-Marie-Tooth disease type 2Y (OMIM:616687, 0/5)
- POLG : progressive external ophthalmoplegia with mitochondrial DNA deletions, autosomal recessive 1 (OMIM:258450, 0/1)
- ASAH1 (N-acylsphingosine amidohydrolase 1): spinal muscular atrophy-progressive myoclonic epilepsy syndrome (OMIM:159950, 0/6)
- SGCD : dilated cardiomyopathy 1L (OMIM:606685, 0/3)
- SPTAN1 (spectrin alpha, non-erythrocytic 1): neuronopathy, distal hereditary motor, autosomal dominant 11 (OMIM:620528, 0/1)
- KBTBD13 : nemaline myopathy 6 (OMIM:609273, 0/42)

Further genes annotated to more specific terms (38):
- ACAD9 (acyl-CoA dehydrogenase family member 9)
- AMPD1 (adenosine monophosphate deaminase 1)
- AMPD3 (adenosine monophosphate deaminase 3)
- ARHGAP19 (Rho GTPase activating protein 19)
- BIN1 (bridging integrator 1)
- CD40LG (CD40 ligand)
- COL25A1 (collagen type XXV alpha 1 chain)
- COX18 (cytochrome c oxidase assembly factor COX18)
- DOK7 (docking protein 7)
- ERGIC1 (endoplasmic reticulum-golgi intermediate compartment 1)
- FILIP1 (filamin A interacting protein 1)
- GABRA3 (gamma-aminobutyric acid type A receptor subunit alpha3)
- HADH (hydroxyacyl-CoA dehydrogenase)
- KBTBD13 (kelch repeat and BTB domain containing 13)
- KCNE3 (potassium voltage-gated channel subfamily E regulatory subunit 3)
- KCNJ18 (potassium inwardly rectifying channel subfamily J member 18)
- MPV17 (mitochondrial inner membrane protein MPV17)
- MT-CO1 (mitochondrially encoded cytochrome c oxidase I)
- MT-CO3 (mitochondrially encoded cytochrome c oxidase III)
- MT-TE (mitochondrially encoded tRNA glutamic acid)
- MT-TL2 (mitochondrially encoded tRNA leucine 2 (CUN))
- MT-TN (mitochondrially encoded tRNA asparagine)
- MT-TS1 (mitochondrially encoded tRNA serine 1 (UCN))
- MYF6 (myogenic factor 6)
- MYH14 (myosin heavy chain 14)
- MYPN (myopalladin)
- PEX6 (peroxisomal biogenesis factor 6)
- PLEKHG5 (pleckstrin homology and RhoGEF domain containing G5)
- POPDC3 (popeye domain cAMP effector 3)
- QRICH1 (glutamine rich 1)
- SCYL2 (SCY1 like pseudokinase 2)
- SNUPN (snurportin 1)
- TBCK (TBC1 domain containing kinase)
- TIA1 (TIA1 cytotoxic granule associated RNA binding protein)
- TPM3 (tropomyosin 3)
- TRIP4 (thyroid hormone receptor interactor 4)
- TRMU (tRNA mitochondrial 2-thiouridylase)
- YME1L1 (YME1 like 1 ATPase)
